mitochondrial permeability transition pore complex
Caenorhabditis elegans, Gene Ontology annotations

A protein complex that connects the inner and outer membranes of animal mitochondria and acts as a pore that can open transiently to allow free diffusion of solutes between the mitochondrial matrix and the cytosol. The pore complex is formed of the voltage-dependent anion channel (VDAC), the adenine nucleotide translocase (ANT) and cyclophilin-D (CyP-D).

Identifier: GO:0005757
Synonyms: mitochondrial PT pore complex; MPTP complex
Parent terms: is a pore complex; is a mitochondrial protein-containing complex; part of mitochondrial envelope
Aspect: cellular component
Evidence codes: IBA biological aspect of ancestor

Genes annotated directly: part of, IBA (7):
ant-1.4 R07E3.4 ant-1.3 C47E12.2 F25B4.7 ant-1.2 ant-1.1
